Organism: Homo sapiens
Source: Probes & Drugs

Targets (10):
- AAK1 (AP2 associated kinase 1): biochemical pActivity 5.1
- CSF1R (colony stimulating factor 1 receptor): biochemical pActivity 6.58
- IKBKE (inhibitor of nuclear factor kappa B kinase subunit epsilon): inhibitor; biochemical pActivity 6.1
- LRRK2 (leucine rich repeat kinase 2): biochemical pActivity 6.8
- MKNK2 (MAPK interacting serine/threonine kinase 2): biochemical pActivity 5.86
- NUAK2 (NUAK family kinase 2): biochemical pActivity 5.94
- PI4KB (phosphatidylinositol 4-kinase beta): biochemical pActivity 5.3
- STK17B (serine/threonine kinase 17b): biochemical pActivity 6.2
- TBK1 (TANK binding kinase 1): inhibitor; biochemical pActivity 8.0; cellular pActivity 6.3
- ULK3 (unc-51 like kinase 3): biochemical pActivity 6.02

Compound: GSK8612
